Organism: Homo sapiens
Source: Biocyc, Enrichment Map gene sets

Genes (2):
- FAAH (fatty acid amide hydrolase)
- FAAH2 (fatty acid amide hydrolase 2)

Pathway: anandamide degradation
Identifier: PWY6666-1
